hyperprolactinemia
Rattus norvegicus, Alliance of Genome Resources disease annotations

An acquired metabolic disease that has material basis in the presence of abnormally-high levels of prolactin in the blood.

Identifier: DOID:12700
Synonyms: HPRL; Hyperprolactinaemia; hyperprolactinemias; Inappropriate Prolactin Secretion; Inappropriate Prolactin Secretion Syndrome; pregnancy-related A-G syndrome
Parent terms: is a acquired metabolic disease; is a hyperpituitarism
Evidence codes: IEA electronic annotation; IEP expression pattern; IMP mutant phenotype

Associated genes (12):
- Abcc3 (ATP binding cassette subfamily C member 3): marker, IEP PMID:23486593
- Prlr (prolactin receptor): implicated via orthology, IEA based on PRLR (Hsa)
- Srd5a2 (steroid 5 alpha-reductase 2): marker, IEP PMID:18379994
- Slc6a3 (solute carrier family 6 member 3): marker, IEP PMID:26297122
- Hsd3b2 (hydroxy-delta-5-steroid dehydrogenase, 3 beta- and steroid delta-isomerase 2): marker, IEP PMID:8027581
- Hsd3b1 (hydroxy-delta-5-steroid dehydrogenase, 3 beta- and steroid delta-isomerase 1): marker, IEP PMID:2149342
- Gdnf (glial cell derived neurotrophic factor): implicated, IMP PMID:20219648
- Drd2 (dopamine receptor D2): marker, IEP PMID:26297122
- Th (tyrosine hydroxylase): marker, IEP PMID:21178126; IEP PMID:26297122
- Prl (prolactin): marker, IEP PMID:17303669
- Pgr (progesterone receptor): implicated via orthology, IEA based on PGR (Hsa)
- Srd5a1 (steroid 5 alpha-reductase 1): marker, IEP PMID:18379994
